Pathway: insulin secretion pathway
Species: Homo sapiens
Database: Rat Genome Database Pathway Ontology annotations
Description: Insulin secretion by pancreatic beta-cells is an important aspect of glucose homeostasis. A major component of glucose-stimulated insulin secretion is represented by the route dependent on the ATP-sensitive potassium channels. However, other contributions are also likely to promote insulin secretion.
Identifier: PW:0000674
Parent terms: part of glucose homeostasis pathway
Child terms with annotated genes: altered insulin secretion pathway (2)
Evidence codes: ISO sequence orthology; TAS traceable author statement

Genes annotated directly (18):
- ABCC8 (ATP binding cassette subfamily C member 8): TAS PMID:18940941
- CACNA1A (calcium voltage-gated channel subunit alpha1 A): TAS PMID:16868246
- CACNA1C (calcium voltage-gated channel subunit alpha1 C): TAS PMID:16868246
- CACNA1D (calcium voltage-gated channel subunit alpha1 D): TAS PMID:16868246
- CDC42 (cell division cycle 42): ISO PMID:19295123
- GCK (glucokinase): TAS PMID:18774732
- KCNB1 (potassium voltage-gated channel subfamily B member 1): TAS PMID:12830383
- KCNJ11 (potassium inwardly rectifying channel subfamily J member 11): TAS PMID:18940941
- RAB27A (RAB27A, member RAS oncogene family): ISO PMID:19295123
- RAB3A (RAB3A, member RAS oncogene family): ISO PMID:19295123
- SLC2A2 (solute carrier family 2 member 2): TAS PMID:18774732
- SNAP25 (synaptosome associated protein 25): TAS PMID:12830383
- STX1A (syntaxin 1A): ISO PMID:19295123
- STXBP1 (syntaxin binding protein 1): ISO PMID:19295123
- SYT7 (synaptotagmin 7): ISO PMID:17709608; ISO PMID:18713958
- SYT9 (synaptotagmin 9): ISO PMID:16165130; ISO PMID:18713958
- UNC13A (unc-13 homolog A): ISO PMID:19295123
- VAMP2 (vesicle associated membrane protein 2): ISO PMID:19295123
